Organism: Homo sapiens
Source: CellMarker 2.0
Tissue: Kidney
Condition: normal

Marker genes (13):
- BMX (BMX non-receptor tyrosine kinase): review (PMID 34843404)
- EHD3 (EH domain containing 3): review (PMID 34843404)
- EMCN (endomucin): review (PMID 34843404)
- FBLN2 (fibulin 2): review (PMID 34843404)
- FLT1 (fms related receptor tyrosine kinase 1): review (PMID 34843404)
- KDR (kinase insert domain receptor): review (PMID 34843404)
- LPL (lipoprotein lipase): review (PMID 34843404)
- MAPT (microtubule associated protein tau): review (PMID 34843404)
- MGP (matrix Gla protein): review (PMID 34843404)
- PLAT (plasminogen activator, tissue type): review (PMID 34843404)
- SMAD6 (SMAD family member 6): review (PMID 34843404)
- TRPV4 (transient receptor potential cation channel subfamily V member 4): review (PMID 34843404)
- Tsapn7: review (PMID 34843404)

Cell type: Glomerular endothelial cell, Kidney
Cell Ontology: CL:0002188
Papers: How Many Cell Types Are in the Kidney and What Do They Do. Annual review of physiology 2021 (PMID 34843404)
